Organism: Homo sapiens
Source: Probes & Drugs

Targets (6):
- MAPT (microtubule associated protein tau): biochemical pActivity 4.7
- ALDH1A1 (aldehyde dehydrogenase 1 family member A1): biochemical pActivity 4.45
- L3MBTL1 (L3MBTL histone methyl-lysine binding protein 1): biochemical pActivity 5.2
- KMT2A (lysine methyltransferase 2A): biochemical pActivity 4.15
- TGR: biochemical pActivity 5.2
- AMPC: biochemical pActivity 4.25

Compound: WAY-216469
